# establishment of epithelial cell apical/basal polarity (GO:0045198)

Organism: Homo sapiens
Source: miEAA, GO Annotations indirect mature

microRNAs (329):
hsa-miR-1321, hsa-miR-3646, hsa-miR-4489, hsa-miR-8084, hsa-miR-6848-5p, hsa-miR-2467-3p, hsa-miR-21-3p, hsa-miR-186-5p, hsa-miR-3677-5p, hsa-miR-2467-5p, hsa-miR-6766-5p, hsa-miR-6764-5p, hsa-miR-6511a-5p, hsa-miR-122-5p, hsa-miR-3185, hsa-miR-4524a-3p, hsa-miR-4300, hsa-miR-4697-5p, hsa-miR-221-3p, hsa-miR-100-3p, hsa-miR-6734-5p, hsa-miR-363-5p, hsa-miR-3191-3p, hsa-miR-3689d, hsa-miR-3126-5p,
hsa-miR-204-5p, hsa-miR-6846-5p, hsa-miR-4766-5p, hsa-miR-338-3p, hsa-miR-5194, hsa-miR-2115-5p, hsa-miR-4784, hsa-miR-320c, hsa-miR-4520-3p, hsa-miR-10a-5p, hsa-miR-8065, hsa-miR-6752-5p, hsa-miR-2054, hsa-miR-7110-3p, hsa-miR-216a-5p, hsa-miR-4756-5p, hsa-miR-1227-5p, hsa-miR-193a-3p, hsa-miR-3620-3p, hsa-miR-124-3p, hsa-miR-3660, hsa-miR-137-3p, hsa-miR-4725-5p, hsa-miR-4635, hsa-miR-3919,
hsa-miR-597-5p, hsa-miR-1827, hsa-miR-25-3p, hsa-miR-548z, hsa-miR-4633-3p, hsa-miR-133a-3p, hsa-miR-4753-5p, hsa-miR-4526, hsa-miR-548ac, hsa-miR-3187-3p, hsa-miR-4640-5p, hsa-miR-18a-5p, hsa-miR-539-5p, hsa-miR-6732-3p, hsa-miR-335-5p, hsa-miR-6822-3p, hsa-miR-1269b, hsa-miR-133b, hsa-miR-877-3p, hsa-miR-345-3p, hsa-miR-7156-3p, hsa-miR-200b-5p, hsa-miR-551b-5p, hsa-miR-4433b-3p, hsa-miR-335-3p,
hsa-miR-6509-5p, hsa-miR-1288-3p, hsa-miR-6732-5p, hsa-miR-4723-3p, hsa-miR-6881-5p, hsa-miR-3190-5p, hsa-miR-200c-3p, hsa-miR-3612, hsa-miR-6883-5p, hsa-miR-3183, hsa-miR-6726-5p, hsa-miR-4739, hsa-miR-4675, hsa-miR-6802-5p, hsa-miR-654-5p, hsa-miR-766-3p, hsa-miR-1914-3p, hsa-miR-6802-3p, hsa-miR-615-3p, hsa-miR-3691-5p, hsa-miR-21-5p, hsa-miR-4276, hsa-miR-6797-5p, hsa-miR-6768-3p, hsa-miR-1226-5p,
hsa-miR-4530, hsa-miR-218-5p, hsa-miR-27a-3p, hsa-miR-6798-5p, hsa-miR-195-5p, hsa-miR-92a-1-5p, hsa-miR-6731-5p, hsa-miR-6130, hsa-miR-1304-3p, hsa-miR-4652-5p, hsa-miR-6865-3p, hsa-miR-106b-5p, hsa-miR-3622b-5p, hsa-miR-205-5p, hsa-miR-6746-5p, hsa-miR-122b-3p, hsa-miR-93-3p, hsa-miR-6127, hsa-miR-34a-5p, hsa-miR-8085, hsa-miR-3914, hsa-miR-6505-5p, hsa-miR-192-5p, hsa-miR-30d-5p, hsa-miR-101-3p,
hsa-miR-664b-5p, hsa-miR-1252-3p, hsa-miR-4517, hsa-miR-4726-5p, hsa-miR-1237-5p, hsa-miR-6858-5p, hsa-miR-592, hsa-miR-615-5p, hsa-miR-128-1-5p, hsa-miR-6500-5p, hsa-miR-490-3p, hsa-miR-6748-5p, hsa-miR-6800-5p, hsa-miR-5680, hsa-miR-548t-3p, hsa-miR-149-5p, hsa-miR-7844-5p, hsa-miR-6851-5p, hsa-miR-224-5p, hsa-miR-1269a, hsa-miR-483-3p, hsa-miR-5007-5p, hsa-miR-1207-3p, hsa-miR-510-3p, hsa-miR-376a-5p,
hsa-miR-4519, hsa-miR-6875-5p, hsa-miR-8058, hsa-miR-30b-5p, hsa-miR-2278, hsa-miR-541-3p, hsa-miR-9-5p, hsa-miR-6134, hsa-miR-215-5p, hsa-miR-4687-3p, hsa-miR-6824-5p, hsa-miR-5591-5p, hsa-miR-6785-5p, hsa-miR-342-5p, hsa-miR-4689, hsa-miR-6499-3p, hsa-miR-6508-3p, hsa-miR-6738-5p, hsa-miR-30c-5p, hsa-miR-548o-3p, hsa-miR-3613-3p, hsa-miR-6845-5p, hsa-miR-4722-5p, hsa-miR-577, hsa-miR-6818-5p,
hsa-miR-4779, hsa-miR-6719-3p, hsa-miR-3934-5p, hsa-miR-7110-5p, hsa-miR-1915-3p, hsa-miR-6745, hsa-miR-6763-5p, hsa-miR-1323, hsa-miR-939-5p, hsa-miR-133a-5p, hsa-miR-184, hsa-miR-107, hsa-miR-1910-3p, hsa-miR-5190, hsa-miR-30b-3p, hsa-miR-6847-5p, hsa-miR-633, hsa-miR-7153-3p, hsa-miR-6816-3p, hsa-miR-5583-3p, hsa-miR-608, hsa-miR-222-3p, hsa-miR-146a-5p, hsa-miR-3150a-3p, hsa-miR-504-5p,
hsa-miR-7113-5p, hsa-miR-6733-3p, hsa-miR-3144-5p, hsa-miR-3150b-3p, hsa-miR-26b-5p, hsa-miR-6772-3p, hsa-miR-30e-5p, hsa-miR-6825-5p, hsa-miR-149-3p, hsa-miR-6810-5p, hsa-miR-6800-3p, hsa-miR-4534, hsa-miR-4447, hsa-miR-1272, hsa-miR-3678-3p, hsa-miR-5007-3p, hsa-miR-1257, hsa-miR-4716-3p, hsa-miR-483-5p, hsa-miR-92a-2-5p, hsa-miR-155-5p, hsa-miR-3148, hsa-miR-330-3p, hsa-miR-574-5p, hsa-miR-4741,
hsa-miR-504-3p, hsa-miR-7106-5p, hsa-miR-1249-5p, hsa-miR-1343-5p, hsa-miR-6796-5p, hsa-let-7a-5p, hsa-miR-1225-3p, hsa-miR-4456, hsa-miR-4529-5p, hsa-miR-607, hsa-miR-3175, hsa-miR-20a-3p, hsa-miR-491-5p, hsa-miR-331-5p, hsa-miR-375-3p, hsa-miR-4268, hsa-miR-548aa, hsa-miR-10b-5p, hsa-miR-5009-5p, hsa-miR-99b-5p, hsa-miR-650, hsa-miR-4472, hsa-miR-185-5p, hsa-miR-920, hsa-miR-1180-3p,
hsa-miR-548m, hsa-miR-6769b-3p, hsa-miR-423-5p, hsa-miR-3165, hsa-miR-6842-5p, hsa-miR-1-3p, hsa-miR-6769a-5p, hsa-miR-29c-3p, hsa-miR-4728-5p, hsa-miR-6834-5p, hsa-miR-4435, hsa-miR-548h-3p, hsa-miR-651-3p, hsa-miR-6756-5p, hsa-miR-29b-3p, hsa-miR-764, hsa-miR-4446-3p, hsa-miR-4424, hsa-miR-4510, hsa-miR-6783-5p, hsa-let-7b-5p, hsa-miR-6877-5p, hsa-miR-31-5p, hsa-miR-3151-5p, hsa-miR-625-5p,
hsa-miR-497-3p, hsa-miR-200b-3p, hsa-miR-4529-3p, hsa-miR-193b-3p, hsa-miR-29a-3p, hsa-let-7c-5p, hsa-miR-6847-3p, hsa-miR-4740-5p, hsa-miR-6742-5p, hsa-miR-6730-3p, hsa-miR-183-5p, hsa-miR-125a-3p, hsa-miR-4294, hsa-miR-144-3p, hsa-miR-6778-5p, hsa-miR-3662, hsa-miR-146b-5p, hsa-miR-4721, hsa-miR-4448, hsa-miR-3936, hsa-miR-526b-5p, hsa-miR-653-3p, hsa-miR-92a-3p, hsa-miR-4762-3p, hsa-miR-9500,
hsa-miR-4795-5p, hsa-miR-4756-3p, hsa-miR-6133, hsa-miR-30a-5p, hsa-miR-548ap-3p, hsa-miR-128-3p, hsa-miR-4536-5p, hsa-miR-548d-3p, hsa-miR-4664-5p, hsa-miR-6794-5p, hsa-miR-484, hsa-miR-6769b-5p, hsa-miR-4515, hsa-miR-328-3p, hsa-miR-6129, hsa-miR-1208, hsa-miR-340-5p, hsa-miR-1233-5p, hsa-miR-16-5p, hsa-miR-4488, hsa-miR-548bb-3p, hsa-miR-6762-5p, hsa-miR-31-3p, hsa-miR-4520-2-3p, hsa-miR-6770-5p,
hsa-miR-128-2-5p, hsa-miR-4789-5p, hsa-miR-765, hsa-miR-6830-5p
